vascular endothelial cell proliferation
Macaca mulatta, Gene Ontology annotations

The multiplication or reproduction of blood vessel endothelial cells, resulting in the expansion of a cell population.

Identifier: GO:0101023
Parent terms: is a endothelial cell proliferation
Aspect: biological process
Evidence codes: IBA biological aspect of ancestor

Genes annotated directly (1):
- TGFBR1 (transforming growth factor beta receptor 1): involved in, IBA
